Organism: Mus musculus
Source: miEAA, GO Annotations indirect mature

microRNAs (15):
mmu-miR-15b-5p mmu-miR-31-5p mmu-miR-322-5p mmu-miR-96-5p mmu-miR-29b-3p mmu-miR-29c-3p mmu-miR-15a-5p mmu-miR-182-5p mmu-miR-29a-3p mmu-miR-16-5p mmu-miR-181a-5p mmu-miR-195a-5p mmu-miR-1907 mmu-miR-129-5p mmu-miR-497a-5p

microRNA set: proteinase activated receptor binding (GO:0031871)
